extrinsic component of postsynaptic endosome membrane
Rattus norvegicus, Gene Ontology annotations

The component of the postsynaptic endosome membrane consisting of gene products and protein complexes that are loosely bound to one of its surfaces, but not integrated into the hydrophobic region.

Identifier: GO:0098999
Parent terms: is a extrinsic component of endosome membrane; part of postsynaptic endosome membrane
Child terms with annotated genes: extrinsic component of postsynaptic early endosome membrane (1)
Aspect: cellular component
Evidence codes: ISO sequence orthology

Genes annotated directly (1):
- Snx1 (sorting nexin 1): is active in, ISO

Further genes annotated to more specific terms (1):
Gripap1
